Organism: Macaca mulatta
Source: Gene Ontology annotations
Aspect: biological process
Evidence codes: IEA electronic annotation

Genes annotated directly: involved in, IEA (5):
FREM1 MEGF8 NEUROG1 RAB23 TIFAB

GO term: craniofacial suture morphogenesis
The process in which any suture between cranial and/or facial bones is generated and organized.
Identifier: GO:0097094
Parent terms: is a anatomical structure morphogenesis; part of bone morphogenesis; part of cranial skeletal system development
